Curated Gene Ontology annotations of one organism
Evidence codes: ISS sequence or structural similarity

mitochondrial inner membrane (cellular component, GO:0005743)
- MT-CYB (Cytochrome b): located in, ISS

Organism: Sturnira erythromos
